Disease: developmental and epileptic encephalopathy 67
Species: Rattus norvegicus
Database: Rat Genome Database disease ontology annotations
Description: A developmental and epileptic encephalopathy characterized by onset in the first months of lifes of seizures, global developmental delay with impaired motor and intellectual development, poor or absent speech, movement disorders, and stereotypic or autistic behavior that has material basis in heterozygous mutation in the CUX2 gene on chromosome 12q24.11-q24.12.
Identifier: DOID:0112203
Synonyms: CUX2-related condition; DEE67; early infantile epileptic encephalopathy 67; EIEE67
Parent terms: is a early infantile epileptic encephalopathy; is a autosomal dominant disease; is a developmental and epileptic encephalopathy
Evidence codes: ISO sequence orthology

Genes annotated directly (1):
- Cux2 (cut-like homeobox 2): ISO from OMIM; ISO from ClinVar PMID:25363760
